# 1,8,9-Trihydroxyanthracene

Organism: Homo sapiens
Source: DSigDB
Evidence: PubChem bioassay activity

Targets (9):
- CACNA1B (calcium voltage-gated channel subunit alpha1 B): IC50 19.9 uM; IC50 38.3 uM
- BAZ2B (bromodomain adjacent to zinc finger domain 2B): Potency 39.8107 uM
- APOBEC3G (apolipoprotein B mRNA editing enzyme catalytic subunit 3G): IC50_Mean 16.9 uM
- DNMT1 (DNA methyltransferase 1): IC50 1.9 uM
- PPP1CA (protein phosphatase 1 catalytic subunit alpha)
- VCP (valosin containing protein)
- MCL1 (MCL1 apoptosis regulator, BCL2 family member): IC50 2.39205 uM
- MPI (mannose phosphate isomerase)
- BCL2L1 (BCL2 like 1)
